Organism: Schizosaccharomyces pombe
Source: Gene Ontology annotations
Aspect: cellular component
Evidence codes: IBA biological aspect of ancestor; IDA direct assay; IEA electronic annotation

Genes annotated directly (8):
- cct3: part of, IDA PMID:19040720; IBA; IEA
- cct5: part of, IDA PMID:19040720; IBA; IEA
- cct4: part of, IDA PMID:19040720; IBA; IEA
- cct8: part of, IDA PMID:19040720; IBA; IEA
- cct7: part of, IDA PMID:19040720; IBA; IEA
- cct1: part of, IDA PMID:19040720; IBA; IEA
- cct2: part of, IDA PMID:19040720; IEA; IBA
- cct6: part of, IDA PMID:19040720; IBA; IEA

GO term: chaperonin-containing T-complex
A multisubunit ring-shaped complex that mediates protein folding in the cytosol without a cofactor.
Identifier: GO:0005832
Synonyms: CCT particle; TriC
Parent terms: is a protein folding chaperone complex; part of cytosol
